KLF15
Homo sapiens, Harmonizome dataset JASPAR Predicted Human Transcription Factor Targets 2025

Kruppel-like factor 15.  (NCBI Entrez Gene Database, 28999)

Link: https://ncbi.nlm.nih.gov/gene/28999
Set type: transcription factor
Association: target gene-transcription factor associations predicted using known transcription factor binding site motifs
Measurement: association by computational motif search

Genes (2500):
SLC25A6, CHD6, PCBP3, TTLL12, LARP4B, ASMTL, CERS1, PANX2, TBCD, LRIG1, CDYL2, USP12, TCFL5, TSPY10, MIA3, LOC102724428, BRD4, NCAPH2, B4GALNT4, PNCK, IQANK1, POFUT2, RAB40B, KMT5B, PRKCA,
ZNF367, UBL4A, KCNH2, ANKMY1, GPR153, KLHL21, GRID1, TMEM87B, GTPBP6, RBFA, NFYB, POU3F1, RAD21L1, BRD1, KCNJ4, CACNA1H, COL18A1, USF2, AGPAT3, FAM171A1, SLC39A13-AS1, SHANK3, LRRC75A, NOTCH1, TMEM59L,
TXNDC5, CRLF1, OTUD7A, CORIN, FNBP1, PTPRN2, CFAP410, JAG2, BRD3, CHKB, SHROOM2, LRRC4B, FARP2, DIRAS1, PAOX, TPPP, CAMSAP1, KLHL26, POLR2J3, ADCY6, DNMT3A, BEGAIN, DPEP2, TCF3, GPR143,
PAXIP1, ANKRD13B, UNKL, RASGEF1A, NMT2, AXIN2, CCDC40, CADM4, SHC2, WIZ, NFATC1, RASGRP2, ATP2B4, ELF2, SMCO4, MAP3K9, CMIP, NOTCH3, DVL1, ZNF200, CDH15, NXN, PIEZO1, PHF2, ANKRD44,
PITPNA, PTPN3, PALM2AKAP2, GPR161, RORA, DOK7, TOR1A, HMGN1, CACNA2D3, LONP1, PITPNM3, AFDN, JAZF1, MAOA, KIAA0930, EGLN3, LAMA1, YBX2, PPP3CA, NOL4L, TAF5L, RAPH1, TLE5, LY75-CD302, STAU1,
DOP1B, SLC25A23, ZNF787, CLTCL1, HSPG2, CYTH1, H4C15, MAPK12, DCHS1, USP48, MAZ, ASPG, SCUBE1, PRICKLE1, ADCY9, URB2, PER3, RAPGEF1, PMEPA1, HMGA1, SHISA6, DCUN1D2, ARL4C, FBXL16, PGBD5,
MED16, SCYL1, SLC17A7, MTRR, ASAP1, ASAP3, RCOR1, REV1, MAP1LC3B, IGSF3, CPNE7, TUBGCP2, RPUSD1, PXDN, BCL11B, DIP2C, STX2, CHTF8, DERPC, CBX2, PARD3, MAPK8IP2, HS6ST1, TNIP2, RRM2B,
COG1, EZH2, TMEM253, HCN2, STK39, TNFSF4, HRH3, COL6A1, TEAD4, EDF1, RRBP1, UBIAD1, PPP4R1, ASPNAT, POGZ, CTXN1, FAM171A2, SLC75A1, SCMH1, CTAG1B, VPS9D1, CBX4, SAP130, SMIM1, SEC16A,
ZNF236, TMEM18, RPH3AL, PXDC1, ANKRD11, FMNL3, GPC1, PDZD4, DENND1A, RCAN2, HYOU1, VEGFB, GLB1L2, NLRP3, CCDC85C, ZBED4, CHSY1, LAMA5, TIGD5, CYP27C1, QSOX2, GNG4, ENTREP2, ETF1, ATXN2L,
ATP2A3, SLC9D1, ECHS1, UNCX, PDGFA, GNAQ, STX1A, SYNE3, KCNJ11, NKX6-2, GRIN2C, ARHGDIA, NRG3, NUP210, SS18L1, PRDM10, WIPF1, GDF11, FBXL3, TAL1, PATZ1, CDK4, DUSP7, PPP2R3B, MYO1E,
SPTSSA, INSYN1, DRC4, GJA3, ABO, B3GAT1, NRAS, ABHD12, TFDP1, LMF2, KLF13, RAB3B, ZNF395, UQCC5, SPG7, ICOSLG, CERS6, MED15, PROCA1, PIP4K2B, LPAR2, RASGEF1C, INSR, ELFN1, TBC1D16,
ZNF592, UBQLN4, SCO2, CYTH3, LRFN1, PHF13, ZNF768, KLF15, KCNA7, CYRIA, USP13, SLC38A2, PUSL1, SLC7A5, AKT2, LMBR1, FLT4, FAM89A, GRB10, SHANK1, CSNK2A2, VSTM4, IQSEC2, NBPF10, BRF1,
ARHGAP39, AQP5, RBFOX2, SUMO2, COLEC12, CAMK2G, NRXN2, ABL2, CENPV, CDON, CLSTN1, KCNMA1, DIPK1C, INHBB, TBC1D9B, KLF16, RBPMS2, INPP5A, MCRIP1, AGRN, MYZAP, PSMA7, ZNF846, ABCD1, LOC102724560,
S1PR2, GAB2, USP49, NCOA6, PARD6G, PHIP, UBE2G1, BATF3, ADAMTS7, ISYNA1, PCBP1, CACNB1, SHB, PALM, SNTG2, FEM1C, WDR81, WNT9A, HES6, ZNF629, TMEM271, CCNI, SLC22A23, USP22, RPS6KA3,
ZSWIM9, RGS17, STAU2, DPEP3, ATP5F1D, TMEM54, ITPK1, TNNI3, BLACAT1, SH3GL1, MBOAT2, H3C7, CLIP1, EMD, FBXL14, CDT1, ITIH5, MYO10, LRRC3, TMEM201, FAM110C, TXNL4A, WNT6, CARD10, UBXN6,
PCYT2, MEGF6, FIGNL2, SMIM10L2B, ACVR2B, NXPH4, PHF21B, HDAC9, AP3D1, SLC6A3, RET, ADAM11, CDH2, CHCT1, KCNQ3, NOTCH2NLB, IFT25, BCOR, CDC42BPB, PXMP2, SLC26A1, MRPL41, UCK1, XPO1, WNT3A,
SLC7A1, RELB, GPRIN1, SLC4A11, KCTD9, PLEKHA7, MAD2L2, CSNK1D, NR3C2, SYT7, ADCY8, KIAA1958, ARHGEF11, OLFM2, GNA13, GINS1, ZBTB18, RNPC3, MCOLN3, SYNCRIP, COX6B2, SELENON, UNC13D, SHANK2, PGAM4,
TCERG1L, STRN4, ATXN1, CREB3L4, HELZ2, IFT81, ANKRD33B, TCF7, EPB41L4B, SMKR1, ARHGAP21, ELF4, CASKIN1, FAM120A, ZNF480, CTDSPL, CLPTM1L, GATD1, MEX3D, HTR1D, TSNARE1, SLC9A3, SYCP2, ZBTB2, BEX2,
TBXT, LGALS12, KMT2B, PRKCZ, PANK4, RGS9BP, TGFBRAP1, ANO8, WNT7B, MAPK3, NIN, STRBP, DBNDD1, TADA1, WDR1, NRCAM, SRCIN1, BNC1, RGS12, NCOA3, ARGLU1, RNF208, DHX15, FGFR2, TJP1,
GRIK4, SLC15A4, NCKAP1, KCTD7, RNF212, TMEM129, REPS1, CNKSR3, ZCCHC24, SH3PXD2B, ADAMTS8, CCNQ, TDRP, DACT3, LRRC14, AGPAT2, YPEL1, ZFR2, SH3BP4, CFAP90, GALE, HMGB2, TSEN54, ANHX, FLRT1,
PPP1R1A, HDAC4, NRTN, CLASP1, CCDC88C, ST20-MTHFS, JMJD8, QTMAN, HBA1, HBA2, RBM24, SCAMP2, RAI2, CALY, KDM1B, TPMT, LRRC45, AKT3, NACC2, ABLIM2, AK7, LMNB2, MTCL2, KCNQ2, TFEB,
PKD1, FBN3, C2CD2, PRKRA, PJVK, NANOS1, BARX1, ZBTB22, GTPBP3, RNF157, LCORL, CHD1, TARBP1, ROGDI, SERPINE2, ANKLE2, ANKRD16, DOCK6, MMP28, RGS7, EMILIN3, DKK3, MARCKSL1, ZNF652, SETD5,
PITPNM2, DGKD, KLF3, FBH1, SPRED3, TCF15, NKX2-4, NAP1L4, DZIP1L, HID1, ELMO1, MAFA, SCAI, PPP1R13B, CHST9, BAIAP2, SRMS, BEND7, SDC1, SLC15A1, PSMD13, SIRT3, PACSIN2, RECQL4, CHCHD7,
FAM246A, SPTBN1, AIFM3, SMAD2, SCAF4, RHEB, CHKA, SMURF1, GALNT9, RGS11, GALNS, SLC22A15, NCOR2, TRAM2, NTAN1, ALS2CL, DDX6, THAP12, PTBP3, TTC7A, CYB561, XPO6, WIPI1, OCA2, KIF13A,
AGO2, ADCK2, MEMO1, TMEM187, SLBP, UXS1, GNG7, CELSR1, SDK2, ABCB10, LPAR1, DNMBP, FAHD1, HAGH, EZH1, JAK1, FLII, GPRIN2, ANKRD28, RNF126, KPNA1, TOX3, E2F8, SLC25A25, DTNB,
UBTD2, ARHGAP35, B4GALT6, CREBBP, ARL8A, SAMD1, COPZ2, GGN, IQSEC1, SLC2A4RG, TAOK3, LATS2, TRIM3, IRX2, REEP6, POU6F1, SUN1, PRDM4, KMT2C, ZNF316, PRAG1, TTC13, GIT1, ARV1, GRIK3,
SUSD1, RFFL, RIMS2, FAM131B, KCNG3, DGKE, TMTC4, ANKRD29, ABCA2, COMMD3-BMI1, NKD1, DSC3, DLGAP3, TMEM200C, SEMA4D, DIDO1, TUBGCP3, RNF103-CHMP3, UPF2, FGFR3, FOXO3, SRSF2, NUCKS1, P4HA3, KCTD11,
TTC28, RHOG, CASKIN2, C2CD4C, GPR155, AMFR, SULT4A1, ZNF703, ELOVL2, NTN3, VIPR2, TNS3, ENAH, GVQW3, NRBP2, MZT2A, TMEM200B, NME3, AHDC1, FBXO36, A4GALT, POLE, RHBDF1, FLNA, ELL,
ADRA2C, STK24, ADGRB1, MMP17, SHISA9, MYO9A, NINJ1, HCST, RNASET2, UBE2M, DLG5, INSM1, EEF1D, ANKRD60, SOCS6, ANKRD50, MAPK11, CHST14, TMEM243, MERTK, TOX2, THRB, LRRC42, ELL2, RGMA,
ZIC2, NAIF1, SP4, CNN3, ADGRL1, RHPN2, CDC34, LRRK1, STK32A, TMEM240, LAMC1, KATNAL2, SALL1, CKB, BICD2, NUMBL, MTA3, DBN1, IGDCC3, NOXA1, LTBP3, SIK3, TUBB4B, LRRC75B, CFAP20,
RBBP7, PGGHG, L1CAM, UBALD1, RAB11FIP1, RFLNA, ANKS6, ZFTRAF1, PHLDA2, SEL1L3, MPST, CLCF1, SOBP, YWHAG, GJB2, RGS19, OPRL1, CHST1, HIP1, GPCPD1, RAP1GDS1, COBL, DENND4B, DNMT1, BTBD1,
KLF12, ATG4B, THAP4, SERINC5, GNA11, ELOVL7, AHNAK2, RGS10, ALKAL2, PRKAA2, PLPP3, ANK1, HACD1, ZNF746, ABHD11, ISCA2, ICMT, BID, IFFO2, OLFM1, ACAN, CIMIP3, DNLZ, PLEC, SLC66A2,
BEAN1, GSE1, TRPV4, NFKBIA, ARHGAP32, SPDYE10, CDKN2D, ABHD17A, MPP3, SOD2, SOAT2, UBE2Q1, HNRNPC, CD99L2, BMP2K, H3C13, PLPPR3, ANKRD13D, CBLN1, LHX4, AKAP8, CDC42BPG, GPR12, NHSL3, ZFPM1,
FBXW7, PURB, CPSF7, SDHAF2, RCAN1, CDKN2A, PIP4K2A, PPP2R2A, SSC5D, ACOT7, POLR2L, SLIT3, SF3A2, TMEM120A, SEMA6B, EEFSEC, CDC42EP5, ST6GAL2, BCKDK, HECTD4, RNASEH1, MRPL38, KDELR2, FOXP1, CYB5R3,
SFMBT1, ADAMTS16, MAP3K10, METRN, EGR1, RELA, ABR, NPIPA8, CELSR3, USP6NL, GNPDA1, SHE, HSF5, SORCS3, HNRNPL, AFAP1L2, ALYREF, MNX1, UBE3C, ATP9A, MARCHF9, DIPK1B, ZBTB12, PCDHA4, DCAF5,
PRRT4, ACSL6, SNX4, FAM168B, RRP12, SREBF1, MMP23B, MXD4, HACD2, INO80D, ZMIZ2, CPAMD8, CCDC93, MACROH2A1, METTL27, CATSPERQ, PYCR2, CENPT, SLC4A7, LPIN2, CXCL16, H2AC11, MYCL, ZDHHC11B, GPNMB,
POLK, CASTOR2, STKLD1, GABBR2, CASP3, UBE2L5, GSG1L, TOLLIP, AEBP1, C1QL1, EML5, IGSF9B, OPRK1, LINGO1, PAXX, HCN4, SH3D19, HDGFL3, NDUFAF6, TONSL, ANAPC4, SEMA5A, ANKRD36B, SDC4, PLCB3,
HDHD3, TMCO4, BCLAF3, ZNF860, USP28, NAB2, CEND1, LPCAT4, RGPD2, CTU2, PSMG2, AK8, TMSB15C, TRMT61A, UNC79, BTBD7, TLCD3A, SEMA7A, MSL3, EIF5A2, ZC3H7A, TEX2, PBRM1, TLN1, SOCS1,
TMIE, KLK6, DGCR6L, RHOD, ASPH, PYCR3, TEX22, PTTG1IP, GPR68, VAV2, CD47, LYNX1, MYO18A, EPB41L2, CAMKV, ANKRD40, MBNL3, CHRM4, TMTC1, FSTL3, USP36, LNX1, CISD3, PSME4, TACC3,
CLIP2, MFSD12, PLXNB1, ERO1A, MRTFA, SMARCA1, AXIN1, H2AB2, SDK1, DCAF1, MTMR12, PCDH1, SLC6A2, SPIB, KRT19, SMARCD2, ACE, NETO2, SKIDA1, PLIN3, B4GAT1, ANPEP, CCZ1B, ERFE, ELOB,
EPHA8, PGP, CST3, SPPL3, JUND, ZNF511-PRAP1, R3HDM2, FOXJ3, HOMER3, MRPL30, FAM53B, SLC18A3, PRR20E, NUP153, HMX3, TSTD1, MORC4, SMARCC1, RASSF2, APOLD1, SORT1, PEAK1, WNT10A, SPATA2L, EPS15L1,
SACK1H, NPIPA2, SDC3, PSCA, CLUL1, KANK2, UBE2N, SCT, MSL1, FAM53A, PNMA6E, ZNF337, SOX1, IL11, TMEM141, REL, EHD2, SLC24A3, ABLIM1, ARPIN-AP3S2, GRIN3B, AKIP1, DENND2B, WNT4, SURF4,
FBXO32, DGKI, PITX1, FBXW4, CTNNAL1, ERO1B, JAKMIP1, ZFP36L1, USP9X, LYPLA1, POTEB3, SLC17A5, DYNLT2B, GPR157, NUDT3, RIMKLA, SHROOM1, ZNF808, SSX2IP, KCNK13, NTAQ1, SLC12A7, ZNF777, DNAJC21, SGCB,
TAMALIN, ULK2, DOCK9, MCF2L, MIER2, STN1, SPIRE1, PNPLA3, GPR173, CAMK1D, LOXL4, XKR4, WAPL, BAG1, MYO5B, FOXD2, AFAP1, MICALL2, BAIAP3, TMPPE, GLB1, PLAG1, IRS2, ADSS2, SPPL2A,
TELO2, KPNA4, VKORC1L1, HDAC10, SLC12A4, MYL9, MYH9, TP73, FAM193A, FTH1, PRKAR1B, SIVA1, SOX7, DRC3, WHRN, ST3GAL2, JPH1, RALGDS, SIGIRR, TMSB15B, PPP1R14B, KLHL14, MAP3K2, RAD21, SLC20A2,
FYTTD1, ACYP2, GSC2, HEYL, ONECUT2, CCDC57, POMGNT2, GDNF, PPY, SLC41A2, FOXP4, RAP2B, NCOA2, MAPK9, TLE2, EPPK1, SMIM29, SVBP, CEP43, PLCD1, KRABD3, ULK4, PYGL, ENTPD8, RSRC1,
CRTAC1, LYNX1-SLURP2, GSAP, LIN54, USP35, CCNE2, TEAD1, FOXK1, FGF3, DOCK11, DNMT3B, ZMYND19, IGLON5, FOXL2NB, IGF2BP2, EPS15, ELAVL1, FOXL2, ILRUN, RPS6KA5, UBR5, DENND1B, PROC, SSBP2, LRP11,
ASMT, MAP3K6, MAP6D1, MYO1D, RNF216, SNED1, SYNDIG1L, PPAN-P2RY11, PUDP, PRR36, EVA1B, ID2, SH2D5, TXN2, GPHRA, IGF1R, BICDL2, TSEN34, PLA2R1, BAG5, NDUFAB1, FBXL8, KDM7A, BMP7, HNRNPD,
ZNF511, KLHL2, LAD1, COPG2, PHYKPL, URGCP-MRPS24, CSNK1G2, U2AF1, CDIP1, RAB6B, RAP1GAP2, TPTEP2-CSNK1E, LMNA, C1QTNF5, USP34, SYCE1, DENND5B, KAT6A, BAZ1B, REEP1, DPYSL2, PNMA2, CCSAP, ZFP36L2, TSPAN9,
LGR4, RAB20, MELTF, CASZ1, CLCN7, CDH22, MEAF6, ADAP1, PCBD1, LRP2, KCNH8, IZUMO4, FOXO6, PPM1J, LRATD2, DPYSL4, ANKRD10, ZNF385B, SH2D3A, CPLX1, CABLES2, CYBA, FN3KRP, ATXN3, DYNC1LI2,
KIAA1614, KIAA2013, DENND4A, ASCL2, COPRS, PHF10, RELN, BRCC3, RALY, SLC52A2, TOX4, FLOT1, LSM14B, KHSRP, GXYLT1, ZBTB20, EEPD1, WTIP, LRRN2, TMUB1, LY6H, NPTX1, TEX38, APEH, ARVCF,
ARRB1, SYNGAP1, ATXN7L3, SLAIN1, ZNF596, WRAP73, CEP170B, ARHGEF16, COX6A2, TUBB2A, ATL2, FUOM, SLC6A20, PBX3, NCAPG2, RAB11FIP4, CA2, BCL7C, DLK2, ZBTB17, HP1BP3, FOSL1, MAOB, TCEA2, NAT14,
ZNF496, PRKX, CMTM4, SEPTIN1, C1D, MXRA7, SMAD9, ADM2, ACTN1, RPRML, LHX3, NOXO1, WDR59, AP2A1, CDK2AP1, FLNC, NLGN2, FAM219A, DEAF1, TXNDC11, RCC2, ADSS1, TOM1L2, EEA1, AUTS2,
DAPK3, PHACTR3, TMEM130, MOXD1, LMX1B, RPL15, TEC, KIF21A, DSCAM, DUSP3, AJAP1, SYNRG, SEZ6L, EPHB2, SIN3A, TMEM256, RAVER1, MLLT1, SIX2, CD24, TLX3, DNAH2, PHPT1, POLR2J, TSPAN5,
TMEM150A, USP39, ELAVL3, EPB41L3, KCNB2, BOLA3, FAM217B, FGF22, HAUS7, CNOT6L, KDF1, DPCD, BSN, DRAP1, WEE1, HCFC1, SHISAL2A, COL8A2, MRPS24, LRRC41, NID1, TNFSF12-TNFSF13, EBF4, F8A1, F8A2,
KLHL25, BRME1, CHTF18, GLS2, CHRNE, PTGES2, PPIL6, COA8, HBEGF, SCARF2, E2F1, EXPH5, PIGU, COX19, NCKAP5L, SPRN, UBE3A, JOSD1, HELZ, KLF2, SMURF2, CORO1C, TTC39B, CAPN5, FSTL1,
UNC5A, SLC25A29, ARNT2, ERAP1, C3, STX6, TGIF2-RAB5IF, DICER1, EXD3, TMEM88, ZNF784, MEX3A, TEN1, SELENOO, ST8SIA6, FAM169A, TMEM47, PARP3, TNFRSF25, DCDC2C, BTG3, SLC22A3, SIM2, ECI1, GDF7,
LMTK1, SNRPD2, FASN, DYRK1B, TSSK3, FAM81A, CELF5, RUVBL1, FOXK2, ZBTB39, SMARCC2, TTC7B, MRPL40, ULBP3, ZHX1, MFHAS1, ENO3, USF3, CUEDC1, CPSF1, FBN1, ZCCHC14, NTSR2, TTC6, ANKRD63,
LRRC4, MAP3K1, BHLHA15, IRF4, RNF166, PTGR1, USP42, KIAA1549, PLAGL1, ADA, KNDC1, CEBPA, CEP72, GOLGA3, DNAAF9, RHOBTB1, SNRPD3, GUCD1, SP3, SAMD10, ARHGAP12, LIMD2, SGPP1, NCAPD3, ADCY7,
SNAP91, LZTS3, IFI27L2, DNAAF3, DDX19B, AARS1, MPC1, ADD2, IFNAR2-IL10RB, KDM5B, RNF130, PATJ, FOSL2, PDIA3, CIAO3, FRYL, TSPAN14, RBX1, ARHGAP17, PDLIM1, PTCH1, ETNK2, ICA1, NKX2-1, CD99,
PPDPF, PKN2, RSPO3, EDIL3, IMMP2L, PPP6R2, HOXA4, TXNRD3, EZR, CPT1B, KLHL29, B3GALNT2, MKI67, CEBPD, AP1S3, BACH2, TRIM47, MFSD6, SLC35D3, SCX, IRS1, ZNF605, CHFR, DALRD3, ONECUT1,
BPTF, LYPD2, WASHC1, CHRFAM7A, ATP5PD, TMEM255A, AGTPBP1, ULK1, SMG1, COPS7B, HNRNPUL2, OTULINL, TAF9, AK6, SH3KBP1, PFKL, ELFN2, ST3GAL1, ADIPOR1, VDAC1, MAP2K2, SH3GLB2, ZSCAN18, TMED7-TICAM2, RASA3,
PCSK1N, ATP6V1E2, HSF1, ZFP92, SOX18, NHSL1, PDS5A, PDF, ARFGEF1, ACTRT3, GDPD5, PDCD6, SLC6A9, DOC2B, ENTPD2, IRF2BP2, NUTM2E, LRP8, MTA1, PEAR1, WEE2, DENND11, FAM9A, CDC42EP4, RALGPS1,
PLD3, SLC25A22, ZBED1, DHRSX, CORO1B, ZDHHC20, HOXB9, HES4, PCSK4, GOLPH3, PHKA2, ASAP2, HUS1, NKAIN1, SNAPC4, MBOAT7, MSANTD2, GAK, H2AC19, PRG2, ATP2B3, NAA10, CSK, SELENOW, FRRS1L,
CCDC158, MAFG, VEZF1, ITGA5, SLC25A37, ZBTB7A, NUBP2, GAD2, UTF1, RRAGC, FOXI3, DDTL, HOXC10, FLOT2, FAM168A, SCAPER, SCRIB, ITM2C, ADRA1D, TSPY8, TSPY4, TSPY9, MPRIP, PIM3, HTR7,
PLXNA2, L3MBTL4, ZFTA, PPP1R12C, E2F6, NOP56, NPY4R2, IRX1, ITSN2, AHI1, ARFGAP1, TMEM229A, LLGL1, RAB11FIP3, TMCC3, ZSWIM6, HSPBP1, SCGB3A1, PPM1F, PPP1R9B, IRF2BPL, JMJD6, LYSMD2, TMOD2, LIN9,
USP24, DUSP8, B4GALNT1, PPP4R3A, TIPE1, CTNND2, TMEM131, P2RX5, PEBP4, KPNA2, TFCP2L1, SHISA8, TMEM171, DCXR, CNTN4, METRNL, NT5DC3, EHBP1L1, GBA2, PRSS12, TMED1, ADGRG2, DGCR2, ID4, USP32,
PCGF3, GUCY1A2, RICTOR, CEP55, RAP1GAP, POLR1D, B3GAT3, HIVEP3, CTSZ, UNC119, TSPAN7, SLC44A2, PIP5K1C, TESC, RAN, UAP1, SAMD4A, HNRNPU, PRRC2A, UFSP1, GFPT1, THNSL2, GALK1, MARCHF6, CNIH2,
PPP1R35, TLCD2, RIMS1, HSD17B4, STMN1, SYTL2, FGF19, TRIO, ADAMTS10, IGDCC4, STX5, AFF4, TLCD4-RWDD3, SLC7A2, LAMTOR2, STAC2, CTTNBP2, PAQR7, PSD4, SETX, GRINA, ERMAP, MYBPC2, NPTX2, CCER2,
ZNF524, DHFR, NUMA1, OSBPL1A, KCNS2, SEC63, MEX3B, VPS4A, MEGF8, GATA5, SLC44A3, TMEM238, SLC35B2, NPPC, CASTOR1, RPL8, KLF10, BCL7B, PIP4P1, TRPC4AP, SLC25A5, NMUR1, EHMT2, TANGO2, DAGLB,
SAMD14, GGNBP2, GJA4, MYDGF, INPP5E, TMEM151B, NGB, NPAS4, CRYGN, LHX6, MKRN1, PPP1R3G, ZNF521, DECR2, TBC1D2B, SH2D7, TTC9C, RBM15, CCDC166, DOT1L, SLC35D2, XBP1, CASK, CHST8, ZNF362,
MAF, MRC2, COMMD7, SLC45A3, GLRX2, SPNS2, QRICH1, PABPC1L2B, EEIG1, SAE1, PRKAA1, PHF23, MTUS1, NSMF, SEPTIN6, MAP3K12, SKI, BRD7, UBE2O, AANAT, MINDY4, SQLE, HCN1, PLIN4, TBC1D20,
NCS1, SCN3B, ZDHHC14, GFPT2, ZZZ3, CDKN1C, PTPRS, TMEM65, ANKRD9, H2BC4, TCAF2, STOX2, PPIE, MYO5A, MAP3K15, TRIM33, GBX1, TRIM8, TDRD10, SLC43A2, NTN4, FAXC, CCDC102A, PHLPP2, SRRM4,
HOXC8, HDAC3, RELL2, CBLN3, NKX3-2, B3GNT9, KLF6, TMCC1, PDXK, SYT13, PLPP2, ZNF747, GLTP, PRPF8, TERB1, FNDC1, CNRIP1, MAGEA1, HPN, BIK, ADAM8, GRIN3A, ADAMTS17, GSK3B, NADK2,
NINL, TJP2, PHLDA3, LRRC37B, HHIP, SEC61G, KLF14, NAPB, PHLDB3, CORO2A, NPAS2, BBS9, RYK, FAM47E-STBD1, NTSR1, FLT1, MAX, ACVR2A, NMNAT2, AP4M1, CSTB, KCNK17, ZNF786, AHCTF1, PURG,
WRN, MMAB, PITPNM1, B4GALT4, SNTA1, ARFGEF3, RRP9, SLC7A10, FHIP1A, SESN1, CEP57L1, DNM1, FZD10, P2RX2, ADAMTS2, MARCHF8, TWIST1, PIEZO2, TBX2, CBX1, GRAMD2A, C1QL2, SYDE2, DAND5, IRX3,
METAP2, GRIFIN, FNIP2, STARD13, ATE1, CACNA2D1, GIGYF1, DENND6B, NSMCE4A, LRRC3C, VAV3, TMEM250, PRICKLE4, SAP25, MSI1, MYLK3, XRCC3, ZFYVE21, INSYN2A, GPS2, LDB2, CACNA1B, MOB3A, TCF7L2, NR2F6,
SOX8, EFNA2, SMAGP, FZD5, ATOH7, ISY1-RAB43, NUDT7, ZFP36, ERICH1, LRP12, FDXR, RIPK4, FADS6, NPC2, WNT7A, SOS2, PDZD2, CFAP97, MEF2A, CNOT12, SLC25A1, CEP95, MNT, TUG1, KIAA0040,
EVL, CMTM7, RHOXF2, RFNG, TM6SF2, NONO, CUX2, BORCS8, FANCE, RGPD6, DDHD1, GET4, PIM2, STK10, COL11A2, TMBIM6, BRD10, SBNO1, BRSK2, KIF21B, DOK4, PPIC, ACOT12, OAT, SLC35G5,
OTUD4, PAWR, DDN, OVOL1, GCNA, TMEM134, RELL1, GSR, ATP8B2, RILPL1, MANEAL, USP4, ZNF598, NPW, ADAMTS14, SFMBT2, ADAM33, REEP5, CD58, NACAD, AMMECR1L, CFAP45, CHRNB4, UBTF, LRRFIP1,
DHRS12, TESK1, PSMG1, PSD2, ARID3B, ZNF557, MBD3L3, CDK13, FGF18, KMT2D, PLXND1, INKA1, SCAMP5, FBRSL1, PDLIM3, GINM1, LARP1, ASL, DFFB, YWHAZ, HNRNPA2B1, BBLN, ATP2B1, FN3K, GABRD,
LENG9, SACK1F, DERL2, PRR5, ALKBH2, ECPAS, MYBL2, DYNC2I2, MMP24, TIMP2, CRAMP1, PYGO1, ABTB1, QKI, ERRFI1, NCAM2, GNG12, USP46, GALNT18, IRX4, BOP1, ARC, BTBD2, HNRNPDL, CD164,
MTNR1A, UBE2J1, FASTK, CACNA2D2, AK3, CDK19, MAP3K14, ACOX1, VPS16, HSF4, KANSL1, ENO1, FNDC10, DLGAP4, MSANTD3-TMEFF1, KCTD21, YES1, CTAG2, POLD2, HACL2, RSF1, NR4A2, SLC44A4, CKAP5, NDRG2,
NALCN, EIF6, PEMT, DSTYK, RFX4, PRSS33, COMTD1, WDR27, KBTBD11, FYCO1, TOP2B, HERC4, ASB6, TTLL9, DUSP15, CMC4, LGI2, NRROS, RASD1, PITX3, IGFBP7, NPHP4, NBPF15, GFI1, ZNF260,
NCKIPSD, ZFYVE1, PFKFB3, TSPAN31, HAND2, SLC60A1, POLGARF, ISM2, ARHGEF7, COL5A1, IL15RA, ECE1, SOX15, LRTOMT, LRRC51, CBX6, AMPH, PELI1, YWHAE, KHK, NEURL1B, SMIM44, RBFOX3, ZSCAN29, NEMP1,
PRDX5, PACS1, SLC12A8, SEPHS1, MTURN, POTEF, SUSD4, EMC6, SORCS2, XPO4, TWF1, ADORA2B, HOMER1, NSUN5, ZNF653, TAGLN2, PPIP5K1, SGMS1, BAZ1A, CYREN, CIZ1, ILF3, YY1, VAMP2, GRTP1,
LRRC27, TRIM65, ALG12, KREMEN2, ZNF783, MAGI3, ABHD17B, FOXF1, HCRTR1, PRR12, WNK2, SPIN2B, KLRG2, TFDP2, PLCE1, RAB15, WDR86, MYO6, ADGRE3, TSPAN2, SETD2, AIFM2, NFX1, NCALD, FGR,
TWF2, PLXNB2, APP, FAM181B, CGREF1, DIAPH1, FGF8, SLC4A10, CBL, HLCS, CPEB2, FAM162B, HNRNPR, GNPTG, STXBP6, PTGR3, KAZALD1, RTP3, TMEM121B, CCDC42, SLC24A4, EEF1AKMT2, ANKRD36C, AMOTL2, GAS1,
RTBDN, ZSCAN1, GINS2, CYP2W1, DCLK3, PLD5, CACNB4, TMEM52, PANK1, AURKAIP1, ANXA6, FOXD1, WDR47, EPOP, RRP1B, GCH1, RADIL, GSPT1, YPEL3, CACFD1, BCL10, CCDC122, ESYT2, HERC2, ACSL1,
RARRES2, LAGE3, ASTN2, TET3, DHX9, LMF1, RANBP3, ZNF16, CNBP, ATRAID, CTBP1, PI4KA, TKT, ZFAND2A, FN1, DUSP4, MAN2B2, LKAAEAR1, LRRC23, RBM14-RBM4, SLC39A3, ASPHD1, CHML, CSRP2, ATOSB,
CITED4, RAB35, RASA4, RASA4B, OGFOD3, CACNA1G, MMP15, PDLIM7, SLC6A4, MSRB1, FNDC4, BCL2L12, EPOR, DDIT4L, NELFCD, FRMPD3, PDPK1, CLDND1, DYNLT1, CCDC6, RFK, YIF1A, VASN, NHERF1, SBK2,
SLC22A16, GMFG, CPNE2, EGLN2, SURF1, SURF2, RPL28, SRSF4, IGF2BP1, RFX8, GFOD1, HOXA10, HOXA10-HOXA9, PCED1A, TTLL1, SCAF1, EPN1, MED26, SLC7A4, DHH, MRPL34, TP53BP2, ZIM2, PEG3, CEP104,
NYNRIN, FBLN2, RUFY1, SMAD7, ABCC8, ACAA1, GALNTL6, KCNH3, ULK3, PKNOX1, SYT2, QDPR, PRICKLE2, PRELID3A, ATP4A, E4F1, PROKR2, NKAIN2, PPP2R5A, RNGTT, DTNBP1, ZNF343, KRI1, FUT7, IRF2,
SLC26A5, KLHDC3, FGF4, LARP6, ENTPD5, BBOF1, STRADA, LYSMD4, MIS12, TBC1D10A, NOVA2, TP53INP1, LONRF1, NCBP3, PROK2, ANXA5, POLR2E, SSH1, ZBTB7C, SLC2A13, MTNAP1, CORO2B, TMC6, TRIR, SNRK,
BLTP2, DLGAP1, RTN4RL2, C8G, FBXW5, KCNH6, ITGB2, EEF1A2, ADAM23, MADCAM1, GPSM1, RNASE12, PNKP, MBOAT1, FOXC1, BMP8B, ABHD15, DENND2D, RRAGD, NGF, FBXL13, ITGB1BP1, SLC25A51, ZNF625, SLC4A1,
GUSB, XPNPEP1, ENOPH1, PRODH, VPS54, TMEM276, PES1, DOK6, KEAP1, PIGX, RSPO1, SCRT1, DIO3, FBXO30, TRAM1, E2F2, EFHD2, RAB3IP, AMZ2, TENT5A, TPTE2, WDR43, HES7, RNF24, C1QTNF6,
CCDC88A, IFNLR1, CDK17, NUDT1, MRM2, PHC2, PLD6, TFAP4, EBF3, FADD, PTCHD1, TNFAIP8, FA2H, TRERF1, CRAT, PIK3CB, ADGRB3, GAPDH, MTA2, FZD8, PCP2, FZD7, PKDCC, TRABD2A, POLR1A,
ADRA2B, TOB2, SIX5, ATRX, ARSD, PLA2G2C, AP3B2, TMBIM1, NEDD8, NEDD8-MDP1, GMPR2, RALGAPA2, KCNK9, DVL2, CRACDL, GINS4, ABI1, ARHGAP4, UXT, NBPF20, HS3ST6, MED13, XYLT1, SP9, CLUH,
KCNT1, ADGRA3, ENTPD4, EIF3J, COL7A1, DHRS13, PRKD3, SHARPIN, CDK9, DHDDS, CLASP2, MIPEP, PRKAG2, RMI1, NAP1L1, CIPC, B3GNT7, ZNF423, CYRIB, ISM1, HDAC5, IER3IP1, HOXA13, TAPT1, C1QTNF12,
MKX, TRA2B, MRPL18, TCP1, SNX3, PCID2, ITGA9, MECOM, TMEM175, RCC1L, CERK, GAMT, PPM1M, TRAPPC10, CTDSP2, PPP1R14A, KIF1B, NPTXR, KRT81, FXYD7, AGO4, DNASE1L1, MTLN, KIF17, STK32C
